Organism: Mus musculus
Source: miEAA, miRPathDB GO Biological process mature

microRNAs (2):
mmu-miR-142a-5p, mmu-miR-186-5p

microRNA set: actin filament bundle organization
